# hsa-miR-3914

Organism: Homo sapiens
Source: Harmonizome dataset TargetScan Predicted Conserved microRNA Targets
Set type: microRNA
Association: target gene-microRNA associations predicted using conserved miRNA seed sequences
Measurement: association by computational motif search

Genes (129):
OSBPL9, TERF2, SLC25A28, DYNC1I1, ATL1, KDM6A, SLC32A1, INPP5A, USP10, PITPNA, ALDH1A3, ARX, ZNF202, SLC35A4, NOSTRIN, OTUB2, TNRC6B, NDST1, ERRFI1, RTN3, MTSS2, LHFPL1, CEMIP2, SNX6, CRIM1,
FAXC, PABIR1, YWHAE, ATP1A2, NFIX, NR2C2AP, KIAA1217, SMIM3, CDKN1C, ERAP1, SERTAD2, SERBP1, VSIG1, FYTTD1, NPEPPS, SPIN1, IRGQ, ZFYVE27, TRIM58, DCAF7, PYM1, KHNYN, CRMP1, ORC4, SPPL3,
TMEM178B, STRN4, MYL6B, ALG1, NEMP1, PCDH17, NKX2-1, PHC3, SP3, SYT11, HNRNPU, KPNA3, TGFBR2, C6orf132, NANOS1, CDK16, SLC22A5, ETV6, CNNM4, MAPK1, EPB41L1, CACNA1C, LRRTM4, KCNIP3, CTNND2,
NDFIP1, RTN1, EMC8, GPD1, STRBP, RINT1, FXR1, MPDU1, POU2F1, TRPS1, RAP2B, DLG5, ODC1, GNB2, SLC5A1, XPO4, ILRUN, NHLRC2, CLEC2L, SNPH, MAP3K8, ANK1, NPTXR, SUFU, CEBPB,
CNTNAP2, PAGR1, MNT, TMEM200B, PLEKHO2, TSC22D3, ZNF212, ZBTB40, RALGPS1, KATNIP, SP1, TRIM33, LRRC41, RAB11FIP1, PHRF1, FRMPD4, ZNF280B, RNF41, LCOR, NSD1, PPM1A, FBRS, TNPO1, PACSIN1, ACVR2B,
CSRNP3, RIMBP2, NUFIP2, LOC100130705

Link: http://www.targetscan.org/cgi-bin/targetscan/vert_70/targetscan.cgi?mirg=hsa-miR-3914
